Disease: malignant histiocytic disease
Species: Mus musculus
Database: Alliance of Genome Resources disease annotations
Description: Distinctive neoplastic disorders of histiocytes. Included are malignant neoplasms of MACROPHAGES and DENDRITIC CELLS.
Identifier: DOID:2570
Synonyms: Malignant Histiocytic Disorder
Parent terms: is a histiocytosis; is a Neoplasms by Histologic Type
Evidence codes: TAS traceable author statement

Associated genes (1):
- Rcbtb2 (regulator of chromosome condensation (RCC1) and BTB (POZ) domain containing protein 2): implicated, TAS (Rcbtb2<tm1.1Xyw>) PMID:26291700
